Organism: Homo sapiens
Source: Harmonizome dataset Pathway Commons Protein-Protein Interactions
Set type: interacting protein
Association: protein-protein associations from low-throughput or high-throughput protein-protein interaction data
Measurement: association by data aggregation

Genes (376):
ABLIM1, ACACA, ACTB, ACTG1, ACTN1, ACTN4, ADRB2, AGAP3, AHNAK, AKT1, AMPD2, ANP32B, ANXA11, ANXA2, AP2B1, AP3D1, AP3S1, APEX1, ARAF, ARF1, ARHGDIB, ARHGEF2, ARL2, ATP6V1A, ATP6V1B2,
ATP6V1C1, ATP6V1E1, ATXN1, AXIN1, BAD, BAG3, BAIAP2, BLTP3B, BRAF, C11ORF48, CAMKK1, CAND1, CAPZA1, CAPZA2, CASP10, CBL, CCDC6, CD46, CD9, CDC25C, CDC42EP1, CDK16, CDK17, CDK18, CEP170,
CEP170B, CFL1, CGNL1, CHAF1A, CHMP2A, CIAO2B, CLASP1, CLASP2, CLTC, COBLL1, COMMD5, COPB1, COPS5, COPZ1, CPAP, CPSF1, CRTC2, CRTC3, CSDE1, CSE1L, CSK, CTNNB1, CYFIP1, CYFIP2, CYLD,
DDX3X, DDX6, DENND1A, DENND4A, DENND4C, DMTN, DNM1L, DNM2, DOCK11, DYNC1H1, E2F3, EDC3, EHD1, EHD4, EIF2B2, EIF3A, EIF3K, EIF4E2, ENO1, EPB41L2, EPB41L3, EXO1, EZR, FAM13B, FAM53C,
FCSK, FHOD1, FLNA, FLNB, FLNC, FNTA, FOXO3, GAPDH, GAPVD1, GARRE1, GIGYF1, GIGYF2, GLIS2, GPA33, GPSM2, GRIP1, GSK3B, H2AC12, H2AC13, H2AC14, H2AC19, H2AC20, H2AC25, H2AC4, H2AC6,
H2AC7, H2AJ, H4C6, HDAC4, HDAC5, HDAC7, HDAC9, HGS, HIVEP2, HNRNPD, HSPA5, IFRD1, IPO5, IQGAP1, IQGAP2, IRAG2, IRS2, IRS4, ITPRID2, KHDRBS1, KIAA0232, KIAA0930, KIAA1671, KIF1B, KIF1C,
KIF5B, KLC1, KLC2, KLC4, KLHL2, KLHL3, KPNB1, KSR1, LARP1, LASP1, LCP2, LDHA, LDHB, LGALS4, LIMA1, LMO7, LUZP1, MADD, MAP2K1, MAP2K2, MAP3K2, MAP3K3, MAPK1, MAPK3, MARK1,
MARK2, MARK3, MAST2, MCCC2, ME2, MMS19, MPHOSPH9, MSL2, MSN, MTMR12, MTOR, MTREX, MX1, MYH14, MYH9, MYL6, MYL6B, NADK, NAV1, NCAPG, NCKAP1, NCKIPSD, NEDD4L, NELFA, NELFB,
NF1, OXSR1, PAK4, PARP8, PCCB, PCNA, PDCD10, PFKFB2, PFKP, PHGDH, PHLDB2, PI4KB, PIK3C2A, PKM, PKP2, PLAA, PLCB3, PLEC, PLEKHA5, PLEKHA7, PPFIA1, PPFIBP1, PPL, PPM1H, PPP1CA,
PPP2R1A, PPP2R2A, PPP2R5D, PPP5C, PRKAR1A, PRKAR1B, PRKDC, PTPN13, PTPN14, PUM1, PVR, R3HDM1, R3HDM2, RAB11A, RAB11FIP1, RAB11FIP2, RAB15, RAB5B, RAB5C, RAB7A, RAC1, RAC2, RACK1, RAF1, RALGPS2,
RAN, RANBP9, RAP1GAP2, RAPGEF6, RASAL2, RASAL3, RBFOX2, RBX1, RCC2, RDX, REEP4, RICTOR, RIGI, RILPL1, RIPOR2, RMDN3, RPS6KA5, RTKN, SACK1B, SAMD4A, SAMD4B, SART3, SCNN1A, SCNN1B, SCNN1D,
SCNN1G, SEC31A, SELENBP1, SEPTIN2, SEPTIN7, SEPTIN9, SET, SETD3, SGK1, SH3GL2, SH3PXD2A, SH3RF1, SH3RF3, SHKBP1, SHROOM3, SIMC1, SIPA1L3, SLC12A2, SLC12A6, SLC9A1, SNX1, SNX2, SORBS1, SORBS2, SPECC1L,
SPIRE1, SPTAN1, SPTBN1, SPTBN2, SRGAP2, SRP14, SRP68, SRP72, STAM, STIP1, STK3, STK39, STX3, SUMO1, SYNPO, SYNPO2, SYT2, TANC2, TBC1D1, TBC1D22A, TBC1D22B, TBC1D4, TBC1D5, TFRC, TKFC,
TLN1, TNFAIP3, TNPO1, TNRC6A, TNS1, TP53BP2, TPD52L1, TPM3, TRIM28, TRIM32, TSC2, TSC22D1, TTC28, TUBB, TULP3, U2AF2, UBC, UBE2O, UBQLN1, UBQLN2, UBXN1, UNG, UPF2, USO1, USP54,
USP8, VCP, VIPAS39, VPS33B, VSNL1, WNK2, WNK3, WWTR1, XAB2, XPO1, XPO4, XPO5, XPO7, XPOT, YWHAB, YWHAE, YWHAG, YWHAH, YWHAQ, YWHAZ, ZCCHC8, ZFP36L2, ZNF106, ZNF839, ZWILCH,
ZYX

Gene set: WNK1
WNK lysine deficient protein kinase 1. This gene encodes a member of the WNK subfamily of serine/threonine protein kinases. The encoded protein may be a key regulator of blood pressure by controlling the transport of sodium and chloride ions. Mutations in this gene have been associated with pseudohypoaldosteronism type II and hereditary sensory neuropathy type II. Alternatively spliced transcript variants encoding different isoforms have been described but the full-length nature of all of them has yet to be determined.[provided by RefSeq, May 2010] (NCBI Entrez Gene Database, 65125)
Link: http://www.ncbi.nlm.nih.gov/gene/65125
